# negative regulation of cell division

Organism: Macaca mulatta
Source: Gene Ontology annotations
Aspect: biological process
Evidence codes: IEA electronic annotation; ISS sequence or structural similarity

Any process that stops, prevents, or reduces the frequency, rate or extent of cell division.

Genes annotated directly (1):
- MYC (MYC proto-oncogene, bHLH transcription factor): involved in, IEA; ISS

Genes annotated directly: involved in, IEA (4):
BLM PTCH1 SUSD2 TXNIP

Further genes annotated to more specific terms (4):
- CHMP4C (charged multivesicular body protein 4C)
- E2F7 (E2F transcription factor 7)
- E2F8 (E2F transcription factor 8)
- ZFYVE19 (zinc finger FYVE-type containing 19)

Identifier: GO:0051782
Synonyms: down regulation of cell division; down-regulation of cell division; downregulation of cell division
Parent terms: is a negative regulation of cellular process; is a regulation of cell division
Regulates: negatively regulates cell division
Child terms with annotated genes: negative regulation of cytokinesis (4)
